GO term: cytoplasm protein quality control
Species: Candida parapsilosis CDC317
Database: Gene Ontology annotations
Description: The chemical reactions and pathways resulting in the breakdown of misfolded proteins in the cytoplasm, which are either targeted to cytoplasmic proteasomes for degradation or protected by chaperones to shield thermosensitive proteins from degradation until conditions allow disaggregation and refolding.
Identifier: GO:0140455
Parent terms: is a protein quality control for misfolded or incompletely synthesized proteins
Child terms with annotated genes: cytoplasm protein quality control by the ubiquitin-proteasome system (2)
Aspect: biological process
Evidence codes: IEA electronic annotation

Genes annotated directly (1):
- YDJ1 (type I HSP40 co-chaperone): acts upstream of or within, IEA

Further genes annotated to more specific terms (2):
- CPAR2_701190 (phosphatidylinositol-3-phosphate-binding ubiquitin-protein ligase)
- YUH2 (Yuh2p)
